metalloaminopeptidase activity
Gallus gallus, Gene Ontology annotations

Catalysis of the hydrolysis of a single N-terminal amino acid residue from a polypeptide chain by a mechanism in which water acts as a nucleophile, one or two metal ions hold the water molecule in place, and charged amino acid side chains are ligands for the metal ions.

Identifier: GO:0070006
Parent terms: is a aminopeptidase activity; is a metalloexopeptidase activity
Aspect: molecular function
Evidence codes: IBA biological aspect of ancestor; IEA electronic annotation

Genes annotated directly (5):
- METAP1 (methionyl aminopeptidase 1): enables, IEA; IBA
- METAP1D (methionyl aminopeptidase type 1D, mitochondrial): enables, IEA; IBA
- RNPEP (arginyl aminopeptidase): enables, IBA; IEA
- RNPEPL1 (arginyl aminopeptidase like 1): enables, IBA; IEA
- ENPEP (glutamyl aminopeptidase): enables, IBA; IEA

Genes annotated directly: enables, IEA (10):
- A0A8V0Y8C6
- A0A8V0Y8W1
- LAP3 (leucine aminopeptidase 3)
- LTA4H (leukotriene A4 hydrolase)
- METAP2 (methionyl aminopeptidase 2)
- MMP16 (matrix metallopeptidase 16)
- PEPD (peptidase D)
- XPNPEP1 (X-prolyl aminopeptidase (aminopeptidase P) 1, soluble)
- XPNPEP2 (X-prolyl aminopeptidase (aminopeptidase P) 2, membrane-bound)
- XPNPEP3 (X-prolyl aminopeptidase (aminopeptidase P) 3, putative)

Genes annotated directly: enables, IBA (6):
- NPEPPS (aminopeptidase puromycin sensitive)
- ANPEP (alanyl aminopeptidase, membrane)
- ERAP1 (endoplasmic reticulum aminopeptidase 1)
- DNPEP (aspartyl aminopeptidase)
- LVRN (laeverin)
- TRHDE (thyrotropin releasing hormone degrading enzyme)
